Gene set: women
Species: Homo sapiens
Database: Harmonizome dataset GeneRIF Biological Term Annotations
Set type: biological term
Association: gene-biological term associations from literature-supported statements describing functions of genes
Measurement: association by literature curation

Genes (1180):
TCL1A, FGFR3, HUNK, RAD51, GPC4, STAT3, IL13, PTPA, GH1, NEWENTRY, HSPD1, CHRNA3, PLIN1, RYR3, SLC38A2, DNMT1, MIR196A2, CD36, ZNF350, DGAT1, SERPINB3, HOXA10, FGF23, AKR1C2, LOX,
CASP3, SIRT3, GNRHR, TGFB2, RBP4, FOXO1, VIP, GNAQ, CDKN2A, INHBB, VCAM1, GFRA1, KLK1, LAMC2, CCL3L1, SELL, BRAF, ACACB, LPA, LOXL1, GATA3, CDK7, BAX, HSPB1, MBL2,
GDF9, CEBPB, NTRK2, TGFB1I1, TRPV1, IL36A, LMNA, KDR, EPHX1, MICA, IL15RA, CGB3, LEPQTL1, LHB, PTTG1, MC4R, SLC6A2, RTN4, MEF2C, PON1, WNT5A, FASN, C3, BAD, CXCR1,
HRAS, NPHS1, IL23R, ADCY7, SLC18A2, EZH2, EMX2, NPPB, GAS6, MTHFD1, PENK, ACP5, RGS2, LRG1, CCL4L2, OLR1, KDM5D, SMAD7, KCNH2, IFNG, IL1RAP, PTPN22, CXCL12, PXK, APOA1,
AK1, NR1I2, MKI67, ERP29, CDKN1B, CYP3A5, ASIP, CNTFR, CD200, SDHA, SMUG1, HSD11B2, FSTL3, NODAL, FH, MIR27A, CRIPTO, FADS1, CCKAR, CNTF, PSG5, CD86, TFF3, PTGIR, A2M,
SRR, ATM, TWIST1, CRHR2, DEFB1, IL33R, CRHBP, PODXL, TIRAP, AHRR, F7, IL1R2, KIR2DL3, GAB1, GDF5, CDK1, SLC22A5, NBN, CREB1, IL1A, MIR18A, MEFV, IAPP, ARHGEF3, BCL2L1,
GRK2, TGFBR1, HLA-G, TIMP2, TOR2A, PTH, FGFR2, SCN5A, TNFRSF14, CCL5, LGALS1, GPX4, F10, ITPKC, SLC6A4, CASP10, CRH, GHRH, PHB1P3, PPARGC1A, SELENOP, STK11, BTLA, DNMT3B, TGFBR3,
AVPR2, CTRL, TNFSF11, CTSD, SMAD6, GAD2, PTPRU, ITGA1, MCAM, ZP2, IRAK1, TNFRSF1B, NOS3, ATXN3, TRIM21, FCGR2A, ASPN, CTSS, FOXL2, IL15, PGR, CALCA, GAL, TERT, CD247,
TRO, MIR30B, POSTN, BRINP3, CTSV, ALOX12, THBS4, CCN2, ELN, SLC40A1, CCR1, RABGAP1L, RNF146, ABCB4, ITGAD, ERBB3, TPH2, ALDH2, SERPINE1, ACHE, SPARC, DIO2, F8, VEGFA, CXCL1,
CXCL10, GCH1, F11, GCKR, BCL2, IDO1, VTN, CAPN1, RELB, CXCL9, TGM2, IGFBP1, INHBA, KLRC2, RAD52, NOS2, CRHR1, FGF2, INSR, OPRM1, CCL22, INSL3, PRKCD, PROZ, PPP3R1,
NPPA, TCIRG1, IL20, PALB2, GADD45A, RLN2, FASLG, DPEP1, EIF3A, MGAT1, CLEC2D, MTRR, CNTROB, MGMT, SERPINB5, F2R, PLA2G7, KLRD1, FOXE1, BAK1, CSH1, CD46, KIT, CLPTM1L, DEFA1,
ADRB3, GAPDH, DMC1, AMBP, CDH2, CYP2C9, PLCL1, ABCG2, UGT1A1, RLN3, MIR498, KCNQ4, MC1R, SLC4A5, GHR, CYP17A1, BNC2, LRP5, RORA, IRF7, LSP1, HCRT, IHH, QPCT, KITLG,
FSHR, ABCB11, TSHB, EFEMP1, ACP1, UCP1, ANGPT1, WNT4, GNRH1, PPARGC1B, HAVCR2, CTNNB1, KIR2DL1, GLA, XPNPEP2, TLR4, CXCR2, MMP2, ACTN3, PMS2, TXN, TAGLN, XRCC6, TFRC, CYP11B1,
MIR26A1, HFE, DBH, RELA, DKK1, BMP15, CD47, BDNF, AKT1, CYP2C19, GCG, FAS, PGRMC1, CAT, CHIT1, CALCRL, UCP3, LIG1, CAPN10, HOXD4, AMHR2, TRIB1, OSCAR, IL33, USF1,
CGB5, FCGR2B, SEMA5A, FBN3, NR5A2, CIITA, KMT2C, DUSP6, SMAD3, BCO1, DCN, SYNPO, AGT, TGFBR2, TAP1, ITGAM, SCN9A, HYKK, ABCD1, CPNE2, MMP3, FGF19, TNFRSF8, HSD3B2, TGFB1,
ZP1, MX1, CDH1, H19, ATP1A3, GHSR, TEK, G6PD, DENND1A, NGF, TPM3, ACE, FGF21, TAC3, GSTP1, NCAM1, CYP1A2, PELP1, CHRM2, CCN1, NBR1, ICAM1, NCOA2, MTNR1A, HRH1,
CPB2, CASP1, ADCYAP1R1, RDH5, FGF1, NR3C2, EPO, PRKN, CCR5, MMP9, SOCS3, MTNR1B, PPM1D, SLC30A2, LIPC, CYP2B6, PRRC2A, SPP1, AVPR1A, ESRRA, SGMS1, DAPK1, PBX1, DRD4, RHOC,
APOE, CST3, GRIA3, HRG, PTPRC, NAMPT, TSPY1, C4BPA, ADGRE5, TNXB, CLEC4M, NCR1, AURKA, CDH5, LEPR, C1QTNF3, PIK3CA, NPY, AGER, TLR6, ZBTB40, DRD2, CDKL5, CCL2, CYP2E1,
GJA1, PEMT, TTR, HLA-B, CYP27B1, MIR30D, SCARB1, DHFR, APOC3, COMT, CX3CL1, SLCO1B1, NCOA3, GSTO1, CNDP1, MT2A, FLT3, HDC, MIR155, TFAP2B, SMAD2, MED12, MTOR, HADHA, CX3CR1,
MIR22, NR0B1, SORL1, GCK, MASP2, NRIP1, FMR1, HLA-C, OSMR, CCL7, CSF1, TLR8, STK39, ITGA4, STOML2, PLIN3, CHEK2, GABRA1, GREM1, APOC1, HSD17B1, FLT1, KCNE1, CYP2D6, CHI3L1,
NAT1, TLR2, SOD2, GRN, SULT1A1, CRY2, MUC16, TGFB3, IL7, TAS2R38, GALT, SORBS1, FOXC2, CTNNA2, CRISP3, ERVW-2, MYC, LYPLAL1, GP6, IRS1, HSD17B12, CDX2, CLEC16A, BARD1, CYP1B1,
ERCC1, HTR2A, MUC4, ANXA4, IFNL3, NFKB1, ENHO, NAT2, BMP2, MT1A, PTGS2, TLR5, COL3A1, SERPIND1, DRD3, MIR494, MAOB, NF1, MMUT, HTR1D, SERPINA6, MMP14, SREBF1, IL25, ITGA6,
TNFRSF1A, SLPI, TP73, RHD, BMAL1, PRDX6, MIR499A, BCL6, MMP7, COL1A2, LGALS7B, AQP4, TP53, BMP2K, HBA1, APOA5, AKR1C3, CD40, CYP19A1, IL4, ABCG5, MS4A1, NPY1R, SAA1, OXT,
CCNB1, TOMM40, MDM2, PDYN, CFL1, NCOA1, PER3, CD14, INS, NDUFAF4, IGFBP2, SELP, IL1RN, MICB, IL3, LMAN1, CAPN2, GYS1, LIPE, ESR2, DUP2Q31.1, FABP2, STS, IL1B, CSF1R,
NLRP3, UBE2I, LRRK2, ALB, AKR1C4, MATN3, NOSTRIN, ERCC5, DPYD, CYP1A1, ABCA1, PLAU, PPARA, E2F4, LDLR, SHBG, CD44, CFH, FGFR4, FGFR1, COL1A1, BID, CEACAM5, CXCL8, SERPING1,
IGF1, IGF1R, AR, OXTR, ITGA5, WRN, HTR2C, PLAC1, SLC6A3, HNF1A, H2AX, LBP, COL17A1, KL, APLN, JAK2, TFPI2, HGF, XRCC3, RHCE, CCN4, LEP, F12, MMP8, HDAC9,
ADH1C, FUT2, LNPEP, CSF2, GGPS1, KLRK1, AFM, ADH1B, NOD2, CD34, GNB3, WFDC2, COMMD1, FBLN5, MEP1A, ALOX15, MMP1, ITGB2, SORT1, GC, IL2RA, CLOCK, BRCA1, PGRMC2, CTSK,
SPTBN1, TXNIP, PRL, PPARG, LRP1, PPY, PDE8B, P2RX7, CYP11B2, PHB1, ADH6, SERPINA1, PLIN2, INHA, SMTN, KLRC1, FHIT, VKORC1, PLIN4, IL18, CARD8, CYP2A6, TRPV6, BABAM1, PROCR,
KIR3DL1, CD209, SNAI2, FADS2, THBS1, CFB, ADGRV1, SOD1, ABCB1, CRP, ANGPTL6, SLC2A1, CSN2, PRKAB1, CER1, INSIG2, NQO1, PCGF2, ANXA5, UTS2, APOA2, NT5C2, BHMT, AQP9, AHR,
CYP21A2, KLK3, HP, CCKBR, GABRA2, OGG1, LGALS7, APOA4, PSCA, NUCB2, GJA4, PAPPA, PFKFB3, CEACAM6, CALD1, FCGR3A, IFNA1, PDE8A, NRAS, HOXA11, EDN2, MIR221, ITGAV, SPDEF, ENG,
KEL, MIR93, VDR, SERPINI1, HSD3B1, SLC16A4, MSH2, SULT1E1, MTHFR, SMPD3, TP63, CYP4A11, SUOX, HSD17B2, CDKAL1, THSD7A, CADM1, KISS1R, CYP3A4, CD55, LCAT, SCGB2A2, CAV1, AKAP13, ADAM12,
PHRF1, ADRB1, BDKRB2, TSC1, CSF3R, FSHB, PYY, ANG, ACP3, KCNQ5, NLRP7, SLC26A4, ADD1, TRIM29, IL2RB, HOXA13, TFPI, ABCG1, FGF10, NANOG, GSTA1, NANOS3, PPP1R13L, CNR2, TLR9,
CDKN1C, F5, PARK7, NFE2L2, FTO, CTLA4, KRT1, GGT1, FOXO4, PPARD, CD40LG, GPX3, PI3, MAL, HTR1A, ITGB3, TCF7L2, HSD17B4, HRH2, AGR2, HMOX1, TMPRSS6, DMD, ADIPOQ, GPT,
CNR1, IDE, HIF1A, UGCG, FST, XPA, PKNOX2, CD80, MIR20A, SOX2, JAG1, EDNRB, LPL, LIF, BECN1, ITGA2, VWF, SOD3, ANKK1, CDKN1A, ANOS1, MUC1, SFRP4, SOHLH2, TPH1,
CYP11A1, ECHDC1, FBN1, S100A4, IL23A, P2RY2, CGA, NEK2, SLC19A1, MTM1, CCK, ECE1, PER2, NEUROD1, RARRES2, PLA2G2A, HLA-A, ERCC4, TRPM6, RASSF1, ERBB4, ARNT, SLC22A1, CDKN2B, CASR,
TNNT2, UCN, TSHR, ALAS2, PROC, FLNB, CD59, MAPRE1, ALPL, FKBP5, DLG5, SLC23A2, EGFR, SP110, CA8, CCND1, NR3C1, FGG, BMI1, IL17A, ACE2, H6PD, KNG1, PAEP, HOXB13,
APOH, ADIPOR2, ESRRG, KHDC3L, PTEN, FOXP3, AHSG, CCR2, MSH6, CCNE1, TNFRSF11B, TNFRSF11A, CA10, TYMS, IL6R, EGF, NGFR, MMP13, DISC1, SERPINA3, GSTM1, GSK3B, BACE1, SLC16A2, P2RY6,
SLC19A2, GSN, NFKBIA, GPX1, RAB5B, FIGLA, MAOA, UCHL1, FRZB, FANCA, FLG, GHRL, MLH1, ADA, GNRH2, DNMT3A, ENPP1, MIRLET7G, TMOD3, ALDH1A1, WNT10B, NPAS2, BMP4, GLUD1, KRAS,
AFP, ERCC2, ANGPT2, DLK1, TPO, S100P, PDGFA, NUDT3, F9, BRCA2, CAPN5, KIF6, SIRT1, HLA-DRB1, XDH, CDH13, TBXAS1, HLA-DQA1, FDPS, CHRNA5, ENPEP, PGF, VTCN1, NME1, BRIP1,
XRCC1, ARID1A, AGTR1, ADIPQTL4, XRCC2, SLC16A1, ZP3, SERPINB7, IL6, MTR, TLR7, KRT19, PCSK9, OFD1, ERVW-1, AQP7, AMH, BMP1, LGALS13, THBD, MIR146A, ESR1, TPBG, GSTT1, TLR1,
ADRA2B, HPSE, PROS1, PROK1, PIBF1, ADRB2, NGB, GDF15, AVP, CDK6, SERPINA10, PSPHP1, SULF1, HAMP, ITGB1, HBB, CALML5, NRG3, FNDC5, TNC, TIMELESS, CD4, OSM, RELN, RUNX2,
MGP, ADCY10, C5AR2, CKB, LTA, LCT, RETN, ATP6AP2, FEM1B, MTTP, IL1R1, ERBB2, UGT2B17, ACSM3, AGTR2, IGF2R, CD28, CCL18, ADM, SMN1, PRKCZ, UCP2, SFTPB, IRS2, PRNP,
HLA-DQB1, HSD11B1, GP1BA, BGLAP, NOX4, ACVR2B, DEFA3, LRP8, GSR, IL6ST, CDK2, ITLN1, L1RE1, HAPLN1, FOLH1, XPNPEP1, LHX8, PCSK5, CYP2R1, LTF, CETP, NR5A1, EDN1, REN, CAV2,
APEX1, IL10, PTX3, FABP4, CHGA, TNMD, TOX3, SELE, CDT1, TF, THSD4, HMGB1, CYP7A1, IL16, LIPG, UTP14C, IGFBP3, IGF2BP2, SLC2A4, TSC2, SOSTDC1, WFIKKN2, APC, HSP90AB1, PTN,
LAMC1, KCNJ11, MIF, IL12B, IGF2, RLN1, CXCR3, C5AR1, GIPR, GGCX, SRD5A1, MPO, HTRA1, ABCC11, SOCS1, PIN1, LCN2, APOB, SERPINA12, GSTM3, PTGS1, AKR1C1, FN1, NLRP5, PRDX2,
MSX2, TADA1, MIR191, CAMP, MSTN, C4A, IL5, TRIB3, LHCGR, ADIPOR1, FBLN1, SLC2A9, FGB, PARP1, GOT1, NOBOX, LIN28B, ATG16L1, A4GALT, NR4A2, KISS1, TIMP1, TNF, F2, PRLR,
RAD50, MIR17, SERPINF1, CPS1, PRKACA, TIMP4, AHSP, IL11, ENO2, AXIN2, GPR3, MMP12, THRA, YAP1, SOST, HABP2, SLC12A3, TNFSF10, APOBEC3C, F13A1, POLR1G, KCNQ1, SKP2, MIR26B, CLCN7,
HSPA4, HTR1B, C4B, TIMP3, ADCYAP1
